# oligodendrocyte cell fate specification

Organism: Danio rerio
Source: FishEnrichr library Phenotype GeneRIF Predicted zscore
Set type: genes predicted for the term from their co-expression with genes already linked to it

Genes (96):
- ajuba (ajuba LIM protein)
- akt2 (AKT serine/threonine kinase 2)
- amotl2a (angiomotin like 2a)
- arf1 (ARF GTPase 1)
- ascl1a (achaete-scute family bHLH transcription factor 1a)
- ascl1b (achaete-scute family bHLH transcription factor 1b)
- boc (BOC cell adhesion associated, oncogene regulated)
- cav3 (caveolin 3)
- ccndx (cyclin Dx)
- cdh2 (cadherin 2, type 1, N-cadherin (neuronal))
- cdkn1ca (cyclin dependent kinase inhibitor 1Ca)
- cdon (cell adhesion associated, oncogene regulated)
- cemip2 (cell migration inducing hyaluronidase 2)
- col18a1a (collagen type XVIII alpha 1 chain a)
- col4a5 (collagen type IV alpha 5 chain)
- col4a6 (collagen, type IV, alpha 6)
- cyp26c1 (cytochrome P450 family 26 subfamily C member 1)
- dag1 (dystroglycan 1)
- dbx1b (developing brain homeobox 1b)
- dla (deltaA)
- dld (deltaD)
- epha4a (eph receptor A4a)
- ephb4b (eph receptor B4b)
- ewsr1a (EWS RNA binding protein 1a)
- fbn3 (fibrillin 3)
- fgfr1a (fibroblast growth factor receptor 1a)
- fgfr2 (fibroblast growth factor receptor 2)
- flncb (filamin C, gamma b (actin binding protein 280))
- fras1 (Fraser extracellular matrix complex subunit 1)
- frem1b (Fras1 related extracellular matrix 1b)
- frem3 (Fras1 related extracellular matrix 3)
- fzd2 (frizzled class receptor 2)
- fzd7a (frizzled class receptor 7a)
- gli1 (GLI family zinc finger 1)
- gli2a (GLI family zinc finger 2a)
- gli2b (GLI family zinc finger 2b)
- gpc4 (glypican 4)
- greb1 (growth regulating estrogen receptor binding 1)
- her12 (hairy-related 12)
- her8a (hairy-related 8a)
- hoxb4a (homeobox B4a)
- hoxc9a (homeobox C9a)
- hoxd4a (homeobox D4a)
- igf2bp1 (insulin like growth factor 2 mRNA binding protein 1)
- isl2a (ISL LIM homeobox 2a)
- jam3b (junctional adhesion molecule 3b)
- lama1 (laminin subunit alpha 1)
- lamb1a (laminin subunit beta 1a)
- lfng (LFNG O-fucosylpeptide 3-beta-N-acetylglucosaminyltransferase)
- mdka (midkine a)
- meis1b (Meis homeobox 1 b)
- meis3 (myeloid ecotropic viral integration site 3)
- meox1 (mesenchyme homeobox 1)
- mmp15b (matrix metallopeptidase 15b)
- myh10 (myosin, heavy chain 10, non-muscle)
- naca (nascent polypeptide associated complex subunit alpha)
- nes (nestin)
- net1 (neuroepithelial cell transforming 1)
- neurog1 (neurogenin 1)
- nkx6-1 (NK6 homeobox 1)
- nkx6-2 (NK6 homeobox 2)
- notch3 (notch receptor 3)
- nr2e1 (nuclear receptor subfamily 2, group E, member 1)
- nr2f1a (nuclear receptor subfamily 2, group F, member 1a)
- nrarpa (NOTCH regulated ankyrin repeat protein a)
- olig4 (oligodendrocyte transcription factor 4)
- pard6gb (par-6 family cell polarity regulator gamma b)
- pitx3 (paired-like homeodomain 3)
- plod1a (procollagen-lysine, 2-oxoglutarate 5-dioxygenase 1a)
- pou3f2b (POU class 3 homeobox 2b)
- prdm12b (PR domain containing 12b)
- ptch2 (patched 2)
- rpl36 (ribosomal protein L36)
- sec31a (SEC31 homolog A, COPII coat complex component)
- selenoh (selenoprotein H)
- serpinh1b (serpin peptidase inhibitor, clade H (heat shock protein 47), member 1b)
- smad1 (SMAD family member 1)
- smarca4a (SWI/SNF related BAF chromatin remodeling complex subunit ATPase 4a)
- smo (smoothened, frizzled class receptor)
- smyhc1 (slow myosin heavy chain 1)
- sox2 (SRY-box transcription factor 2)
- sox9a (SRY-box transcription factor 9a)
- sox9b (SRY-box transcription factor 9b)
- sulf1 (sulfatase 1)
- tnnt2c (troponin T2c, cardiac)
- tnnt3a (troponin T type 3a (skeletal, fast))
- vangl2 (VANGL planar cell polarity protein 2)
- vclb (vinculin b)
- wls (Wnt ligand secretion mediator)
- wnt5b (wingless-type MMTV integration site family, member 5b)
- yap1 (Yes1 associated transcriptional regulator)
- ybx1 (Y box binding protein 1)
- zbtb16a (zinc finger and BTB domain containing 16a)
- zeb1b (zinc finger E-box binding homeobox 1b)
- zeb2a (zinc finger E-box binding homeobox 2a)
- znf503 (zinc finger protein 503)
